epidermal growth factor receptor signaling pathway
Homo sapiens, Harmonizome dataset GO Biological Process Annotations 2023

A series of molecular signals initiated by binding of a ligand to the tyrosine kinase receptor EGFR (ERBB1) on the surface of a cell. The pathway ends with regulation of a downstream cellular process, e.g. transcription. (Gene Ontology, GO_0007173)

Link: http://amigo.geneontology.org/amigo/term/GO_0007173
Set type: biological process
Association: gene-biological process associations from curated gene annotations
Measurement: association by literature curation

Genes (46):
- ADAM17 (ADAM metallopeptidase domain 17)
- ERBIN (erbb2 interacting protein)
- PLCG1 (phospholipase C gamma 1)
- GRB2 (growth factor receptor bound protein 2)
- TGFA (transforming growth factor alpha)
- PIGR (polymeric immunoglobulin receptor)
- GAREM1 (GRB2 associated regulator of MAPK1 subtype 1)
- AREG (amphiregulin)
- SACK1C (scaffolding CK1 anchoring protein C)
- PLCE1 (phospholipase C epsilon 1)
- SHC1 (SHC adaptor protein 1)
- EREG (epiregulin)
- EFEMP1 (EGF-like fibulin extracellular matrix protein 1)
- SACK1A (scaffolding CK1 anchoring protein A)
- PIK3C2A (phosphatidylinositol-4-phosphate 3-kinase catalytic subunit type 2 alpha)
- PTPN11 (protein tyrosine phosphatase non-receptor type 11)
- BCAR1 (BCAR1 scaffold protein, Cas family member)
- PTK2 (protein tyrosine kinase 2)
- BTC (betacellulin)
- EPGN (epithelial mitogen)
- TGFB1 (transforming growth factor beta 1)
- GRB7 (growth factor receptor bound protein 7)
- PDPK1 (3-phosphoinositide dependent protein kinase 1)
- CBL (Cbl proto-oncogene)
- EGFR (epidermal growth factor receptor)
- VIL1 (villin 1)
- IQGAP1 (IQ motif containing GTPase activating protein 1)
- EGF (epidermal growth factor)
- GAB1 (GRB2 associated binding protein 1)
- PTK2B (protein tyrosine kinase 2 beta)
- SACK1B (scaffolding CK1 anchoring protein B)
- SLC30A10 (solute carrier family 30 member 10)
- SHC3 (SHC adaptor protein 3)
- AKT1 (AKT serine/threonine kinase 1)
- PIK3CA (phosphatidylinositol-4,5-bisphosphate 3-kinase catalytic subunit alpha)
- SOS1 (SOS Ras/Rac guanine nucleotide exchange factor 1)
- REPS2 (RALBP1 associated Eps domain containing 2)
- NCK2 (NCK adaptor protein 2)
- SRC (SRC proto-oncogene, non-receptor tyrosine kinase)
- HBEGF (heparin binding EGF like growth factor)
- CRIPTO (cripto, EGF-CFC family member)
- DGKD (diacylglycerol kinase delta)
- ERBB2 (erb-b2 receptor tyrosine kinase 2)
- KIF16B (kinesin family member 16B)
- SOX9 (SRY-box transcription factor 9)
- BRAF (B-Raf proto-oncogene, serine/threonine kinase)
